# Cervical lymphadenitis

Organism: Homo sapiens
Source: DisGeNET, all sources
Class: Disease or Syndrome

Score below 0.1, mostly text-mined (7):
- NLRP3 (NLR family pyrin domain containing 3)
- IL1B (interleukin 1 beta)
- MEFV (MEFV innate immunity regulator, pyrin)
- CRP (C-reactive protein)
- DEFB1 (defensin beta 1)
- CARD8 (caspase recruitment domain family member 8)
- NLRP12 (NLR family pyrin domain containing 12)

UMLS: C0149642
